GOCC_PROTEIN_FOLDING_CHAPERONE_COMPLEX
Mus musculus, MSigDB 2026.2.Mm, GO cellular component

protein folding chaperone complex

Exact source: GO:0101031

Members (41):
Dnajc9, Cct8, Hsf1, Tcp1, Dnajb11, Hsp90ab1, Cct6a, Dnaaf2, Psmg4, Hsp90aa1, Ruvbl2, Ppp5c, Psmg1, Rpap3, Sdf2, Cct6b, Cct3, Spag1, Ruvbl1, Dnajc2, Cct4, Cdc37l1, Bag2, Ccdc47, Sdf2l1,
Hspa8, Psmg2, Bag3, Pih1d2, Hspa14, Cct5, Stip1, Tsc1, Hspb8, Ptges3, Cct2, Stub1, Cdc37, Wdr83os, Psmg3, Cct7
